Organism: Homo sapiens
Source: Human Phenotype Ontology gene annotations

Genes with this phenotype in their diseases (4):
- FLNA (filamin A): otopalatodigital syndrome type 1 (OMIM:311300)
- GNAS (GNAS complex locus): Pseudohypoparathyroidism type 1A (ORPHA:79443, occasional); Pseudohypoparathyroidism type 1C (ORPHA:79444, occasional)
- LBR (lamin B receptor): Pelger-Huet anomaly (OMIM:169400, 1/11)
- SVBP (small vasohibin binding protein): neurodevelopmental disorder with ataxia, hypotonia, and microcephaly (OMIM:618569, 1/8)

Phenotype: Short 3rd metacarpal
Short third metacarpal bone.
Identifier: HP:0010041
Synonyms: Hypoplastic 3rd metacarpal; Short third metacarpals; Shortened 3rd long bone of hand; Small 3rd metacarpals
Parent terms: is a Aplasia/Hypoplasia of the 3rd metacarpal; is a Short metacarpal
